Organism: Homo sapiens
Source: Harmonizome dataset GO Biological Process Annotations 2023
Set type: biological process
Association: gene-biological process associations from curated gene annotations
Measurement: association by literature curation

Genes (10):
- EDNRB (endothelin receptor type B)
- EDNRA (endothelin receptor type A)
- HTR2B (5-hydroxytryptamine receptor 2B)
- SLC8A1 (solute carrier family 8 member A1)
- PIK3C2A (phosphatidylinositol-4-phosphate 3-kinase catalytic subunit type 2 alpha)
- CRP (C-reactive protein)
- EDN2 (endothelin 2)
- EDN3 (endothelin 3)
- KEL (Kell metallo-endopeptidase (Kell blood group))
- EDN1 (endothelin 1)

Set: vasoconstriction
A decrease in the diameter of blood vessels, especially arteries, usually causing an increase in blood pressure. (Gene Ontology, GO_0042310)
Link: http://amigo.geneontology.org/amigo/term/GO_0042310
